APTR (Alu-mediated CDKN1A/p21 transcriptional regulator)
Homo sapiens, LncTarD

Positively regulated targets (1):
- YAP1 (Yes1 associated transcriptional regulator): Osteosarcoma, ceRNA(miR-132-3p), cancer progression(+); Osteosarcoma, ceRNA(miR-132-3p), cell proliferation(-);cell invasion(-);cell migration(-);apoptosis process(+); PMID 30317613

Negatively regulated targets (2):
- CDKN1A (cyclin dependent kinase inhibitor 1A): Glioblastoma, histone modification, cell proliferation(-); PMID 24748121
- MIR126 (microRNA 126): Peripheral artery disease, sponge, cell proliferation(+);cell migration(+); PMID 31310378

Targets, other relation (2):
- EZH2 (enhancer of zeste 2 polycomb repressive complex 2 subunit): Glioblastoma, interact with protein, cell proliferation(-); PMID 24748121
- SUZ12 (SUZ12 polycomb repressive complex 2 subunit): Glioblastoma, interact with protein, cell proliferation(-); PMID 24748121
